Curated Gene Ontology annotations of one organism
Evidence codes: EXP inferred from experiment; IC inferred by curator; IDA direct assay; IMP mutant phenotype; IPI physical interaction; ISS sequence or structural similarity

DNA nuclease activity (molecular function, GO:0004536)
- SPOK3 (Meiotic driver SPOK3): enables, ISS
- SPOK4 (Meiotic driver SPOK4): enables, ISS

DNA-binding transcription factor activity (molecular function, GO:0003700)
- grisea (Protein GRISEA): enables, IDA PMID:9894921

hydroquinone:oxygen oxidoreductase activity (molecular function, GO:0052716)
- LAC2 (Laccase-2): enables, ISS

identical protein binding (molecular function, GO:0042802)
- het-s (Heterokaryon incompatibility protein s): enables, IPI with UniProtKB:Q03689 PMID:19706519; enables, IPI with UniProtKB:Q03689 PMID:21300906

kinase activity (molecular function, GO:0016301)
- SPOK3: enables, ISS
- SPOK4: enables, ISS

protein serine kinase activity (molecular function, GO:0106310)
- ATG1 (Serine/threonine-protein kinase ATG1): enables, ISS

serine-type endopeptidase activity (molecular function, GO:0004252)
- het-Q2 (Subtilisin-like protease het-Q2): enables, IDA (has input UniProtKB:B2AXJ5; part of positive regulation of programmed cell death; part of protein maturation) PMID:35135876

superoxide dismutase activity (molecular function, GO:0004784)
- SOD1 (Superoxide dismutase [Cu-Zn]): enables, ISS

ubiquitin protein ligase activity (molecular function, GO:0061630)
- PEX2 (Peroxisomal biogenesis factor 2): enables, ISS

zinc ion binding (molecular function, GO:0008270)
- grisea: enables, ISS PMID:8804410

Golgi membrane (cellular component, GO:0000139)
- ATG9 (Autophagy-related protein 9): located in, ISS

cytoplasm (cellular component, GO:0005737)
- SOD1: located in, ISS
- ATG4 (Probable cysteine protease ATG4): located in, ISS
- ATG1: located in, ISS
- SPOK3: located in, ISS; located in, ISS PMID:31347500
- SPOK4: located in, ISS; located in, ISS PMID:31347500

cytoplasmic vesicle membrane (cellular component, GO:0030659)
- ATG9: located in, ISS

endoplasmic reticulum membrane (cellular component, GO:0005789)
- ATG9: located in, ISS

extracellular region (cellular component, GO:0005576)
- LAC2: located in, ISS

nucleus (cellular component, GO:0005634)
- grisea: located in, IC PMID:9894921
- ATG4: located in, ISS
- SPOK3: located in, ISS; located in, ISS PMID:31347500
- SPOK4: located in, ISS; located in, ISS PMID:31347500

peroxisomal membrane (cellular component, GO:0005778)
- PEX2: located in, ISS

phagophore assembly site (cellular component, GO:0000407)
- ATG4: located in, ISS

phagophore assembly site membrane (cellular component, GO:0034045)
- ATG9: located in, ISS
- ATG1: located in, ISS

vacuolar membrane (cellular component, GO:0005774)
- ATG8 (Autophagy-related protein 8): located in, EXP PMID:16278443; located in, EXP PMID:12519185

intracellular copper ion homeostasis (biological process, GO:0006878)
- grisea: involved in, IDA PMID:12200031

meiotic drive (biological process, GO:0110134)
- SPOK3: involved in, IDA PMID:31347500; involved in, IMP PMID:31347500
- SPOK4: involved in, IDA PMID:31347500

positive regulation of DNA-templated transcription (biological process, GO:0045893)
- grisea: involved in, IDA PMID:12200031

Organism: Podospora anserina
